Johanson-Blizzard syndrome
Mus musculus, Rat Genome Database disease ontology annotations

A syndrome that involves abnormal development of the pancreas, nose and scalp, with mental retardation, hearing loss and growth failure. It is inherited in an autosomal recessive manner.

Identifier: DOID:14694
Synonyms: ectodermal dysplasia-exocrine pancreatic insufficiency; JBS; malabsorption-ectodermal dysplasia-nasal alar hypoplasia; nasal alar hypoplasia, hypothyroidism, pancreatic achylia, and congenital deafness; nasal alar hypoplasia, hypothyroidism, pancreatic achylia, congenital deafness
Parent terms: is a autosomal recessive disease; is a sensorineural hearing loss; is a imperforate anus; is a intellectual disability; is a exocrine pancreatic insufficiency; is a hypothyroidism; is a ectodermal dysplasia; is a syndrome; is a Growth Disorders
Evidence codes: IAGP association of genotype and phenotype; ISO sequence orthology

Genes annotated directly (1):
- Ubr1 (ubiquitin protein ligase E3 component n-recognin 1): IAGP from MouseDO; ISO from CTD; ISO from OMIM; 3 more
